# negative regulation of double-strand break repair via nonhomologous end joining

Organism: Gallus gallus
Source: Gene Ontology annotations
Aspect: biological process
Evidence codes: IEA electronic annotation; ISS sequence or structural similarity

Any process that stops, prevents or reduces the frequency, rate or extent of double-strand break repair via nonhomologous end joining.

Genes annotated directly (5):
- HSF1 (heat shock transcription factor 1): involved in, IEA; ISS
- ERCC6 (ERCC excision repair 6, chromatin remodeling factor): involved in, IEA
- NUDT16L1 (nudix hydrolase 16 like 1): involved in, IEA; ISS
- A0A8V0YFQ4: involved in, IEA
- MRE11 (MRE11 homolog, double strand break repair nuclease): involved in, IEA; ISS

Identifier: GO:2001033
Synonyms: negative regulation of NHEJ
Parent terms: is a negative regulation of double-strand break repair; is a regulation of double-strand break repair via nonhomologous end joining
Regulates: negatively regulates double-strand break repair via nonhomologous end joining
